GO term: translation initiation factor activity
Species: Danio rerio
Database: Gene Ontology annotations
Description: Functions in the initiation of ribosome-mediated translation of mRNA into a polypeptide.
Identifier: GO:0003743
Parent terms: is a translation factor activity
Aspect: molecular function
Evidence codes: IBA biological aspect of ancestor; IDA direct assay; IEA electronic annotation; IMP mutant phenotype; ISS sequence or structural similarity

Genes annotated directly (12):
- eif2a (eukaryotic translation initiation factor 2A): enables, IEA; IBA
- eif2b1 (eukaryotic translation initiation factor 2B subunit alpha): contributes to, IBA
- eif3ba (eukaryotic translation initiation factor 3, subunit Ba): contributes to, IBA | enables, IEA
- eif3f (eukaryotic translation initiation factor 3, subunit F): contributes to, IBA | enables, IEA
- eif3g (eukaryotic translation initiation factor 3, subunit G): contributes to, ISS | enables, IEA; IBA
- eif3i (eukaryotic translation initiation factor 3, subunit I): enables, IEA; ISS; IBA
- eif3m (eukaryotic translation initiation factor 3, subunit M): contributes to, IBA | enables, IEA
- eif4e1b (eukaryotic translation initiation factor 4E family member 1B): enables, IEA; ISS; IBA
- eif4e3 (eukaryotic translation initiation factor 4E family member 3): enables, IEA; IBA
- eif4ea (eukaryotic translation initiation factor 4ea): enables, IDA PMID:14701818; IMP PMID:14701818; IEA; IBA
- eif4g2b (eukaryotic translation initiation factor 4, gamma 2b): enables, IBA; IEA
- mtif3 (mitochondrial translational initiation factor 3): enables, IEA; IBA

Genes annotated directly: contributes to, ISS; IBA | enables, IEA (9):
eif3c, eif3d, eif3hb, eif3ha, eif3eb, eif3a, eif3l, eif3ea, eif3k

Genes annotated directly: enables, IBA (6):
- mcts1 (MCTS1 re-initiation and release factor)
- eif4g3a (eukaryotic translation initiation factor 4 gamma, 3a)
- eif5b (eukaryotic translation initiation factor 5B)
- eif2b4 (eukaryotic translation initiation factor 2B subunit delta)
- eif2s3 (eukaryotic translation initiation factor 2 subunit gamma)
- eif4g1a (eukaryotic translation initiation factor 4 gamma, 1a)

Genes annotated directly: enables, IEA (7):
- eif3jb (eukaryotic translation initiation factor 3, subunit Jb)
- eif6 (eukaryotic translation initiation factor 6)
- denr (density regulated re-initiation and release factor)
- eif4e1c (eukaryotic translation initiation factor 4E family member 1c)
- eif1ad (eukaryotic translation initiation factor 1A domain containing)
- eif4e2 (eukaryotic translation initiation factor 4E family member 2)
- eif4e2rs1 (eukaryotic translation initiation factor 4E family member 2 related sequence 1)
